# Increased T Cell Apoptosis MP:0006413

Organism: Mus musculus
Source: Enrichr library MGI Mammalian Phenotype Level 4 2024
Set type: genes associated with a phenotype
Resource: http://www.informatics.jax.org/

Genes (27):
Bcl2 Cd27 Cd38 Cd3e Cd3g Cdk6 Chi3l1 Colgalt2 Copg1 Coro1a Dck Dhx58 Dusp5 Foxp3 Lect2 Lig4 Mertk Nfkbia Notch1 Pknox1 Prkcq Ptprc Rorc Rpl22 SLFN12
Stk4 Tnfrsf18
